Organism: Mus musculus
Source: RegNetwork

Targets (2):
Arnt, Ahr

Regulator: Calcoco1 (calcium binding and coiled coil domain 1)
